Cancer of Digestive System
Homo sapiens, Enrichr library DisGeNET

Set type: genes associated with a disease
Resource: https://www.disgenet.org

Genes (24):
CCL2, CYP2B6, CYP2C19, FHL1, GHSR, HIF1A, HOTAIR, IL23R, KLF4, MIR410, MT-CO2, MTR, OGG1, PTGS2, PVT1, SETD2, STAT3, TCF4, TLR2, TLR4, TNF, TYMS, UGT1A7, VEGFA
